Ankylosing spondylitis
Homo sapiens, miEAA, MNDR precursor

microRNAs (2):
- hsa-let-7i
- hsa-mir-29a
